Organism: Homo sapiens
Source: DSigDB
Evidence: approved drug, ChEMBL activity

Targets (12):
- APEX1 (apurinic/apyrimidinic endodeoxyribonuclease 1): Potency 1995.3 nM; Potency 7079.5 nM
- CASP1 (caspase 1): Potency 6309.6 nM; Potency 12589.3 nM
- CYP2C19 (cytochrome P450 family 2 subfamily C member 19): Potency 5011.9 nM; AC50 5011.87 nM
- CYP3A4 (cytochrome P450 family 3 subfamily A member 4): Potency 39810.7 nM
- EHMT2 (euchromatic histone lysine methyltransferase 2): Potency 3162.3 nM
- GLS (glutaminase): Potency 15848.9 nM
- HPGD (15-hydroxyprostaglandin dehydrogenase): Potency 11220.2 nM
- HSD17B10 (hydroxysteroid 17-beta dehydrogenase 10): Potency 15848.9 nM; Potency 10000.0 nM; Potency 31622.8 nM
- POLK (DNA polymerase kappa): Potency 5972.8 nM; Potency 1062.1 nM
- RECQL (RecQ like helicase): Potency 3981.1 nM; Potency 7079.5 nM
- USP1 (ubiquitin specific peptidase 1): Potency 39810.7 nM; Potency 11220.2 nM
- VDR (vitamin D receptor): Potency 44668.4 nM

Compound: 5-Aminosalicylic acid
